# JMJD7

Organism: Homo sapiens
Source: Harmonizome dataset Pathway Commons Protein-Protein Interactions
Set type: interacting protein
Association: protein-protein associations from low-throughput or high-throughput protein-protein interaction data
Measurement: association by data aggregation

jumonji domain containing 7. This gene encodes a highly conserved protein with a JmjC domain, which are part of the cupin metalloenzyme superfamily. JmjC proteins may function as 2-oxoglutarate-Fe(II)-dependent dioxygenases. Most tissues also express read-through transcripts from this gene into the downstream phospholipase A2, group IVB (cytosolic) gene, some of which may encode fusion proteins combining the N-terminus of this protein with the phospholipase A2, group IVB protein. [provided by RefSeq, Jul 2008] (NCBI Entrez Gene Database, 100137047)

Genes (1):
ZDHHC17

Link: http://www.ncbi.nlm.nih.gov/gene/100137047
